# Butylhyoscine

Organism: Homo sapiens
Source: DSigDB
Evidence: PubChem bioassay activity

Targets (3):
- CHRM5 (cholinergic receptor muscarinic 5)
- CHRM4 (cholinergic receptor muscarinic 4)
- CHRM1 (cholinergic receptor muscarinic 1)
